Organism: Mus musculus
Source: miEAA, miRTarBase mature

microRNAs (1):
- mmu-miR-742-3p

microRNA set: Zswim1
